Organism: Homo sapiens
Source: Enrichr library Jensen DISEASES
Set type: genes associated with a disease
Resource: http://diseases.jensenlab.org/

Genes (24):
STAT5B, KITLG, IFNA2, CD2, ASXL1, ENPP3, IL9, IL5, FGFR1, FIP1L1, IL13, DPM1, CMA1, PDGFRA, JAK2, CD34, STAT5A, IL4, TET2, CHIC2, SRSF2, VIT, CD63, KIT

Set: Mastocytosis
